Organism: Homo sapiens
Source: Harmonizome dataset GO Molecular Function Annotations 2015
Set type: molecular function

Genes (895):
PRKCH, GNE, EIF2AK2, POLR3GL, PAPOLG, DCAKD, ABL1, MAPK8, TUT4, MAP3K11, AK1, DLG4, CAMK2G, PRKCG, EPHA5, AKT2, NME6, BMPR1B, KDR, POLR1A, ROCK1, RIOK1, GRK3, MAPK4, CAMKK2,
TK1, IGF2R, CDK14, GUCY2F, MAP3K10, CSNK2A1, IPMK, PKLR, NRBP1, CSNK2A3, ACVR1, TYK2, RIPK1, ALPK1, NPRL2, CHKA, POLH, MAP3K7, EFNB3, LCK, PFKFB4, MOK, SGK2, STK33, CDKL1,
POLR3K, POLR2I, SRPK3, DGKI, PAN3, MAPK9, PFKL, TTBK2, POLA1, UGP2, NME1, CLP1, PI4KB, PFKFB3, ALPK2, SEPHS2, DYRK3, PDK1, STK26, LMTK2, TUT1, POLR1F, FASTK, CTDP1, CSNK1A1,
CSNK1G2, STK32A, TSSK1B, DTYMK, MAP4K5, VRK1, PRKAB1, JAK3, TTBK1, STK11, TRPM6, NEXN, HMGA2, STK38, PFKFB2, POLE2, GLYCTK, PLK4, SCYL2, PRKAG1, RNGTT, FAM20C, EPHB4, GRK7, KCNH1,
POLR1B, EPHA2, RAF1, RPS6KA6, HASPIN, SNX15, PIK3CB, ILK, MAP3K9, CCNK, CDK19, PXK, MAK, MAST3, TGFB2, ADCK5, MAP3K12, GRK1, LMTK1, PCYT1B, MPP2, NRP2, MAP3K15, PIP4K2C, NADK2,
NEK8, PAK6, POLR1C, POLG, PEAK1, PLK5, EPHA1, UCK2, TRIB3, JAK2, DYRK2, GYS2, SPHK1, GPHN, OXSR1, DAPK1, LRRK2, CDK12, FLAD1, PTK2, SLK, LRGUK, GTF2H4, KCNH4, SGMS1,
PDIK1L, STK16, GTF2H3, MYO3B, POLB, POLR2G, CDK9, AK8, DYRK1B, DGUOK, SPEG, LATS1, POLR1D, PRKCE, FLT3, DAPK3, GK, PRKAG3, CDKL4, SNRK, GRK4, MAPK6, POLR3H, PRKX, DAPK2,
AGK, POLR2J, PHKG1, DCLK3, CERKL, DDR2, PRKAA2, PFKFB1, DMPK, CDKL5, ACAD11, PIP5K1C, POLN, PRKCI, ULK4, MELK, ERBB2, SHC1, CHRAC1, PNPT1, LATS2, NADK, RPS6KA3, NTRK1, TXK,
PAPSS1, MAP3K14, HMGXB3, CCNB1, POLR3A, GMPPB, ITK, YES1, USP14, PDPK1, TAOK3, MINK1, IKBKB, MAP3K3, IP6K2, DCLK2, NMNAT3, POLR3F, STK17B, POLR2D, PGS1, ERBB3, RPAP1, RPS6KC1, ADPGK,
CDK11B, SBK1, IRAK2, TTN, GUK1, CLK4, STRADA, PAK5, NME7, MAPK14, MERTK, MAPKAPK5, PRKG2, ROR1, ITPKC, THG1L, SPHK2, RPS6KA2, ERCC2, PIK3R6, PKMYT1, ACVRL1, TRPM7, CDK3, SHPK,
PI4K2B, SRMS, PIM3, NME4, CDK15, PGK2, MPP1, DYRK4, CDKL2, PIK3R3, FRK, FN3K, MAP3K13, COQ8B, CAMK1G, IRAK4, HK1, PDGFRB, EPHA7, FER, REV1, CDK1, FASTKD1, TGFBR1, DYRK1A,
FICD, CAMKK1, CSF1R, MAP3K1, PDGFRL, STK35, EIF2AK3, GNPTG, CTU2, EPHB6, POLR2H, MAP3K5, CDK20, CDKN1A, CAMK2B, PKM, PBK, ETNK1, GUCY2D, MYLK4, UHMK1, POLR2L, CPNE3, MAPK13, PLK2,
TRNT1, MAP3K21, G6PC1, HIPK1, TRIB1, OASL, NEK7, COQ8A, POLE3, PANK3, SGK1, TRIM24, TNK2, CDK8, POLD4, ULK2, HIPK4, DLG3, PIK3CA, EIF2B3, FLT4, POLR2K, CTU1, AKAP13, MAP2K4,
MAP3K8, ADCK1, KCNH2, ROR2, DGKA, OAS1, CDS1, OAS2, CDK16, CEPT1, CNTLN, NUAK2, MAP2K6, HSPB8, STK32C, KALRN, TKFC, ITPKA, STK31, MMD2, DGKG, BTK, AURKA, FGFRL1, CDK2,
LIMK2, GALT, AXL, POLR2C, PLK3, COASY, PRIMPOL, TTK, MAST4, GYS1, PDK2, DGKB, PTK2B, MAP4K1, KSR2, MAPK1, MAP3K2, ITPK1, PIK3C2B, CDK13, STK3, ERN2, IPPK, PKN3, MVK,
AAK1, EPHA3, MAPK7, MAP4K4, TENT4A, CDK18, RNASEL, GRK2, POLR2M, GDPGP1, BAZ1B, WNK3, NMNAT1, WNK1, MASTL, PHKA2, CAMK4, PRKD3, TRIB2, PHKA1, ATP23, MAGI3, NANS, KCNH3, POLR3G,
VRK2, LTK, TLK2, IDNK, NUAK1, WEE2, ADCK2, PI4K2A, RIPK2, CDK6, MAPK15, TENT4B, TIE1, TGFBR3, CHUK, EFNA3, TESK2, TENT2, PRKD1, POLR3B, SRC, ABL2, CDK5R1, POLQ, CLK3,
CILK1, BLK, GRK6, CSNK1D, FASTKD5, MATK, HK2, SOX9, CRIM1, NIM1K, WDR81, AK3, POLR1G, TAOK2, AKT1, PGK1, ACVR1C, CAMKV, STK38L, MYO3A, SBK3, TNIK, POLG2, CKMT2, EPHB2,
ERN1, PIP4K2A, CHKB, SYK, PRP4K, TEK, GAK, CKM, MAP3K6, CRLS1, RPS6KL1, ACVR2A, DGKE, PRPS1, DCX, PIM2, EIF2AK1, LYN, PRKACG, PASK, PNCK, LMTK3, ACVR1B, PIP4K2B, RPS6KA5,
PIP5K1B, JAK1, PIK3C3, PRPSAP2, BMPR2, BMP2K, FGGY, RFK, POLA2, ALPK3, POLRMT, DCLK1, TBCK, PSTK, PRKAG2, SEPHS1, CDS2, MAP4K2, BRSK2, XYLB, PRKCQ, TUT7, MYLK, TNK1, CDC42BPG,
STKLD1, POLE4, PANK1, CAD, CKB, ARAF, MTOR, PTK7, PSKH1, MARK3, RET, MTPAP, DIPK1C, STK17A, MYBBP1A, CDC42BPA, RPS6KA1, AURKC, AVP, PIP5K1A, UAP1L1, PDXK, FGFR3, CASK, IRAK1,
UAP1, INSR, PIK3CG, POLR1H, TSSK4, MOS, TK2, PANK2, EFNA4, DLG2, PIP5KL1, TAOK1, MARK4, AK9, PINK1, RYK, DGKH, CSNK1G3, POLD2, PRKG1, CDK10, CSNK1G1, TYRO3, NEK11, CDK4,
SRPK1, PTDSS2, DCAF1, NT5C2, SCYL1, PIK3R4, EFEMP1, PHKB, MAPK3, RPS6KB1, MYLK2, PCYT2, MAP3K19, PRAG1, MAP4K3, MAPK12, CARD11, MAPKAPK2, REV3L, PAK4, POLE, PKN2, POLI, STK32B, RPS6KB2,
TAMM41, PDK4, MAP2K3, MED20, CCL8, PCYT1A, EPHB3, MKNK2, IGF1R, GSK3A, TAF1, GK2, CAMK1D, POLD1, PSKH2, POLR1E, HK3, ETNK2, GALK2, CLK2, HIPK2, UCKL1, TRRAP, BRSK1, DGKD,
NEXMIF, FAM20B, POLK, BCR, CDIPT, MAP2K5, ZAP70, RP2, ACVR2B, CMPK2, UCK1, NRP1, NRK, SRPK2, DDR1, PLK1, CDK11A, STK36, KCNH5, AK7, PRKCB, FCSK, SQSTM1, PTGES3, SMG1,
NEK6, ATM, MET, DLG1, PNKP, NME3, PFKP, TRIO, BRAF, PAPOLA, EPHB1, CDK5, AASDHPPT, MAP2K7, CSNK2A2, PIK3R2, TESK1, FASTKD4, PMVK, POLR2E, CDK17, NAGK, GMPPA, CIITA, STK39,
NTRK3, TWF1, TEP1, CHPT1, HCK, LIMK1, OAS3, PDK3, TJP2, CRCP, CSK, MAST2, PRPS1L1, MARK1, FGFR1, DCK, POLR3D, TP53RK, TEC, PRKAA1, PAPOLB, EPHA8, PIKFYVE, CAMK1, FASTKD3,
RIPK3, NME8, DGKK, SCYL3, MYLK3, CCL5, NPR2, STK10, PFKM, ACAD10, MUSK, PI4KA, PPIP5K1, AMHR2, SBK2, MARK2, PDGFRA, NME5, NRBP2, HKDC1, FPGT, HIPK3, RBKS, ULK3, WNK4,
TEX14, STK40, CASS4, FGFR4, STYK1, ROCK2, CHEK2, CCL3, MAPK10, PRKAB2, CDC42BPB, PIGG, PIK3C2G, PRKCD, CCL2, GNPTAB, MPP3, NEK1, CAMK2D, EGFR, CIT, KCNH8, NEK9, PIK3CD, DPAGT1,
TAF1L, MMD, CGAS, NEK3, FLT1, INSRR, EIF2AK4, NEK10, LTBP1, KSR1, CMAS, AKT3, N4BP2, MAPKAPK3, MAP3K4, MED21, TRPT1, PHKG2, NPTN, IKBKE, RPS6KA4, PAPSS2, PIM1, GUCY2C, POLR2B,
DGKZ, DGKQ, MAP3K20, CCND3, NLK, ALDH18A1, MLKL, TSSK6, IP6K1, BUB1B, PAK3, MAST1, HUNK, PRKCA, ULK1, CSNK2B, ERBB4, NMRK1, PIK3C2A, GSK3B, RIOK3, MKNK1, FGFR2, FGR, MNAT1,
GCK, NME9, CMPK1, TSSK2, PRKACA, POMK, DNTT, PRIM2, CERT1, PKN1, PRKDC, MST1R, LRRK1, POLR2F, WEE1, LTBP4, CCND1, PRPS2, AK2, NPR1, FN3KRP, ANKK1, TGFBR2, ITPKB, MAPK11,
CSNK1A1L, PGM2L1, NMRK2, NEK5, SIK2, TPK1, CDC7, MAP2K1, EPHA4, WNK2, PPP4C, PRKACB, PRIM1, NMNAT2, CERK, NEK2, POLR2A, KIT, NTRK2, PANK4, STK4, NDUFA10, PAK1, IP6K3, STK25,
GTF2H1, MOCS3, POLR3C, CRPPA, SIK3, CHEK1, SGMS2, ERCC3, PRKCZ, POLM, PTK6, KHK, WHR1, BMX, RELN, CAB39, FES, TRIM27, PAK2, TRIM28, IRAK3, DSTYK, EPHA10, STK24, ALK,
GRK5, OBSCN, HYKK, CCNH, CLK1, STRADB, CCNE1, NEK4, DOLK, POLD3, EPHA6, BMPR1A, NOL9, ROS1, AURKB, VRK3, PRKD2, TERT, TSSK3, PPIP5K2, AK6, CDK7, GK5, CDKL3, ATR,
KNDC1, MAP2K2, TBK1, AK5, GALK1, CAMK2A, SELENOI, ADK, FASTKD2, DKC1, TLK1, PKDCC, POLL, BCKDK, CEP43, PRPSAP1, PIGF, RIOK2, FYN, BUB1

Gene set: transferase activity, transferring phosphorus-containing groups
Catalysis of the transfer of a phosphorus-containing group from one compound (donor) to another (acceptor). (Gene Ontology, GO_0016772)
Link: http://amigo.geneontology.org/amigo/term/GO:0016772
